microRNA set: CUAGAGG
Species: Sus scrofa
Database: miEAA, miRBase Seed family mature

microRNAs (1):
ssc-miR-9840-3p
